Organism: Mus musculus
Source: Enrichr library Allen Brain Atlas
Set type: genes expressed above or below the brain average in a brain structure
Resource: http://www.brain-map.org/

Up-regulated or higher (301):
Abhd12b, Abhd16b, Acsl3, ACSM2A, Adamts15, Adamts19, Adamtsl2, Adarb1, Adgra1, Adra2b, Afap1, Agfg1, AIM1, Akr1e1, Aldh4a1, Amigo2, Amotl1, Anapc7, Ankrd23, Ankrd34c, Ankrd52, Ankrd6, Ap2a2, Apcs, Arhgef5,
Arid5b, Arl3, Atp11a, Avp, Avpi1, Axin2, Bmal1, Bok, Bpifb4, C17ORF70, C17ORF80, C17ORF98, C1ORF95, C2ORF72, C2ORF88, C4ORF50, C7ORF62, C9ORF142, Cacna1c, Cacna1g, Cacnb2, Cacng5, Calb1, Camk2d, Cbln4,
Ccdc116, Ccdc134, Ccdc136, Ccl4, Cdan1, Cdh4, Cdhr4, Cdkl5, Cenpi, Chrnb2, Chst10, Chst8, Clasp2, Clmn, Clvs1, Cnksr3, Cnn2, Cntn4, Cntnap3, Col12a1, Col25a1, Cpne7, Cr1l, Crb1, Creg1,
Cspp1, Ctnnb1, Ctnnbip1, Ctnnd1, Cxcl5, Cyld, Ddah1, Ddhd1, Cit, Dixdc1, Dkk2, Dop1a, Dpysl5, Dync1li1, Ehmt2, Elf1, Elmo1, Eml1, Eml3, Endou, Epha1, Ero1b, Esyt2, Ets1, F2r,
Fah, Fam20c, Far2, Fem1c, Fermt3, Fgf7, Fign, Flnb, Frmd4a, Fryl, Gabbr2, Gabra4, Gabrg3, Galk2, Gbx1, Gbx2, Gcat, Rgs16, Gkap1, Glce, Gpc1, Gpr151, Gpr153, Gpr4, Grb14,
Grid2ip, Grm1, Grm2, Grm4, Gss, Gsto2, Gtf2ird1, Haus1, Hexd, Hjv, Hmmr, Hook1, Hrh3, Igfbp5, Igfbp7, Igsf21, Ilk, Inpp4b, Inpp5a, Insl6, Irag1, Iyd, Jpt2, Jup, Kcna4,
Kcnc2, Kcnj12, L1cam, Lbx1, Ldhd, Lef1, Lefty2, LHFP, Lhfpl2, Lman1l, LOC102288414, Lrrtm1, Lrtm2, Ltc4s, Lypd6, Maob, Marco, Mark4, Mcub, Med12l, Mettl8, Mrps28, Mthfr, Myo1b, Necab1,
Nfatc1, Nin, Nkd1, Notch4, Nphs1, Npr1, Nrip3, Nt5dc3, Ntng1, Ogg1, Oprm1, Or2ag1, Or4c3, Or6a2, Osbpl3, Osbpl5, Oxr1, Pakap, Pamr1, Pappa2, Patl2, Pde7b, Pdp1, Pggt1b, Pgk2,
Phka2, Pik3c3, Plcb4, Plekhg1, Pmvk, Pou5f2, Ppp1r3d, Ppp4r4, Prkcd, Prkch, Prkg2, Prox1, Ptp4a3, Ptpn14, Ptpn3, Ptpn4, Rab37, Rab3c, Rad50, Ramp3, Rasl11a, Rcsd1, Rdh12, Rest, Retreg1,
Rflnb, Rims2, Rims3, Rora, Rreb1, Rusc2, Samd5, Scai, Scand1, Scgb1a1, Sdk2, Secisbp2l, Septin10, Sh3d19, Shc1, Shc3, Shisa9, Shisal1, Shox2, Sik3, Slc10a5, Slc17a8, Slc1a5, Slc23a2, Slc25a17,
Slc29a1, Slc35d1, Slitrk6, Sntb1, Snx29, Snx31, Spen, Spock1, Srgap1, Stard6, Stmn4, Stxbp6, Sub1, Syt9, Taf1, Tanc1, Tbck, Tcf7l2, Tdrd7, Polk, Tgds, Timp3, Tlk2, Tln2, Tm4sf20,
Tmem150a, Tmem150c, Tnnt1, Tox, Tox3, Traf5, Trpc3, Trpm2, Trpm6, Tspan4, Ttc19, Ttc24, Vangl1, Vsig10l, Wwp2, Xylt2, Zap70, Zbp1, Zdhhc22, Zfhx3, Zfp423, Zfp428, Zfp639, Zfp804a, Zfx,
Zmat4

Down-regulated or lower (300):
Aamp, Abca1, Acsm5, Adcy3, Adra1a, Adra2a, Aff4, Agfg2, Ankrd9, Ap1g2, Apoa4, Apobec2, Arhgap22, Arpp19, Asphd2, B3gnt5, Bcl7b, Bid, Bmper, Bola3, Bpifc, Brix1, Btn1a1, Bub1, C11ORF49,
C12ORF43, C17ORF67, C2ORF80, C3ORF38, C7ORF34, Cabp7, Carns1, Cavin2, Cby2, Ccdc106, Ccdc51, Cd3e, Cd8a, Cdc7, Cdh23, Chst15, Cip2a, Clip4, Cmbl, Col23a1, Col6a1, Cox17, Cpa2, Cpn2, Crispld2,
Crtap, Cry1, Cygb, Cyth4, Dcaf17, Dcun1d3, Dgkb, Dhrs7, Dio3, Dkkl1, Dmgdh, Dnajb12, Dnajb14, Dnajc12, Dnpep, Gpt, Dpf2, Dppa5a, Dpysl4, Dse, Dtx3l, Duoxa1, Dvl2, Elmod1, Entpd6,
Erlin2, Esrp2, Etv3, Evc2, Exoc7, Fabp12, Fam78a, Fam98a, Fanca, Fbn1, Fut1, Gad1, Gad2, Galk1, Garin1b, Gcgr, Ghsr, Glis2, Gmfb, Gpatch3, Gphn, Gpn2, Gpx6, GZMH, Heyl,
Hmox1, Hnf1b, Hspa14, Htra1, Hycc1, Ifng, Igf2bp2, Igf2bp3, Ighmbp2, Igsf3, Ints5, Itpkc, Jrk, Kcnc4, Kcnip1, Kcnk13, Kcnv2, Kifc1, Krt25, Krt7, KRTAP13-2, L3mbtl4, Lcmt1, Lefty1, Lgals2,
Lgals4, Lifr, Lin28a, LOC100505478, Lrrn4cl, Lsm4, Lxn, Lysmd2, Lyst, Lztfl1, Mapre1, Mat1a, Meis2, Mfap1a, Mfsd2b, Mia2, Mospd1, Mppe1, Mrpl12, Mrpl46, Mrps35, Mrps6, Msrb2, Mtf1, Mthfd2,
Mtmr9, Muc6, Naa10, Ndufa8, Nfxl1, Nrap, Numa1, Olfml2b, Omd, Or51f2, Otud6b, P2ry12, Pabpc4, Parm1, Pcdh20, Pcp2, Pcsk1, Penk, Pfkfb3, Pgm5, Phactr1, Pif1, Pkia, Pkig, Pla2g10,
Plaat3, Plcz1, Poc5, Pofut1, Pomt1, Prelid3a, Rax, Psenen, Pskh1, Psmd10, Ptprk, Qtrt2, Rapgef4, Rapgef5, Rasgef1c, Rbbp8, Rcan1, Rerg, Rfk, Rnf157, Rnf170, Rnf185, Rnf213, Rps19, Rps20,
Rrp36, Rundc1, Samd4, Sbno1, Scamp3, Scg3, Sdcbp, Serpine1, Serpini1, Sf3b4, Sgcd, Shkbp1, Shroom2, Sigmar1, Sinhcaf, Six1, Slc16a14, Slc19a2, Slc1a4, Slc26a6, Slc26a8, Slc32a1, Slc35b2, Slc35h1, Nat2,
Slc45a3, Slc6a15, Slc7a14, Smarcal1, Smarcc1, Smg5, Snrnp27, Snrpb2, Soat2, Socs5, Sorcs1, Spns2, Srgap3, Ssbp2, Ssr1, Stat5b, Sv2c, Svip, Svop, Taf5, Tex12, Tex2, Thbs1, Thoc2, Thrsp,
Tigd5, Tmem125, Tmem135, Tmem140, Tmem143, Tmem147, Tmem14c, Tmem218, Tmem37, Tmem60, Tmem65, Tnfaip8l2, Tnfrsf12a, Tnpo1, Tor1b, Tpbg, Trappc2, Trappc2l, Trh, Trim38, Ttbk1, Ttll4, Twf1, Txnl4a, Uba1,
Ubash3b, Ube2v1, Ugp2, Uimc1, Ulk4, Umod, Unc5a, Ush1c, Vamp4, Vma12, Washc1, Wdr27, Wdr62, Xk, Zbtb25, Zc3hav1, Zc3hc1, Zcwpw2, Zdhhc13, Zfp202, Zfp24, Zik1, ZNF184, ZNF567, Zng1

Gene set: medial (magnocellular) part of MD
